Organism: Homo sapiens
Source: ChEA3 tissue library, retina
Content: genes co-expressed with the factor in samples of this tissue

Co-expressed genes (300):
KCNA3, ACTG1P1, GAPDHP42, RP11-203L2.3, PNPT1P1, SLC2A3P2, PTP4A2P2, BTF3P12, CTC-303L1.1, RP11-162G10.1, RADIL, MSH4, HMGB1P41, KRT17P8, RP11-863K10.4, RP11-342L8.2, BTG1P1, RP11-445J14.1, OTUD4P1, CBX5P1, RP11-20P5.2, MRPS21P3, RP11-477E3.2, MRPL22P1, RP11-712B9.6,
AC006994.1, NDUFB4P6, TPTE2P5, ST13P20, ATP6V1G1P4, OSBPL9P4, RP11-46A10.6, GPAT2, KRT18P63, OR2L9P, RP11-10G15.4, PTCHD3P2, SUGT1P3, FIGNL2, RP11-553K23.2, TH, AC140076.1, TMPRSS11A, ACMSD, RP3-415N12.1, GXYLT1P3, RPL17P19, C1GALT1P1, AC130709.1, RP11-576C12.1,
GPR22, CTAGE14P, ALMS1P1, RP11-673D15.7, AC073109.2, ZNF572, ZC3H10, NAT8, VENTXP7, ATP1B1P1, NODAL, RP11-87N24.1, PCDHGB9P, GUSBP4, ANKRD31, RP3-465N24.5, RP11-232D9.4, CPB2, AF131215.1, RP11-144C15.1, PHB1P4, RBBP4P2, RP11-174F8.1, RP11-114M5.1, SNRPGP18,
GS1-165B14.2, PSAPL1, RP11-420K10.1, RP11-183E9.2, RP11-65E10.1, C11orf42, FABP7P1, TAS2R46, SCAND3P1, STX19, RP11-311B14.1, RP11-98H4.4, GS1-115G20.2, VDAC2P2, BOLA2P3, RP11-631M21.7, RP11-723O4.6, OR2X1P, RP11-15K19.2, ILF2P1, SUMO2P16, RPS3AP42, SBF1P1, RP5-837I24.1, GPR171,
RP3-354N19.3, CFAP206, RPL21P32, RP11-136C24.3, PHB1P13, RP11-702C7.1, TAS2R12P, CTD-2339M3.1, RP11-74K11.1, RP11-369K16.1, RP11-673D15.8, RP1-28C20.1, MKRN2OS, HMX1, PGAM1P9, AP000925.2, RP4-633I8.3, FRAT1, PTP4A1P6, SAMM50P1, CCDC89, CTC-563A5.4, ECT2L, HADHAP1, RP11-144C15.2,
TAF13P2, RP11-688H10.1, DEUP1, OR7E89P, TAS2R20, KRR1P1, RP5-837I24.5, NECAP1P2, RP11-340I6.6, AC073410.1, SEPTIN7P6, THAP12P2, LRRTM3, AC007000.10, PCDHGB8P, ZNF732, GNRHR, PABPC1P7, RASA4CP, TAS2R19, TUBA5P, TNPO1P1, ADGRB3, PIGFP2, NRARP,
TAS2R10, PTPN2P2, RP3-472M2.2, RP11-598O12.1, RP11-373N22.4, HLA-Z, RP11-677N16.1, RP11-974F13.5, EQTN, AC006042.8, RP11-46A10.8, RP11-12A20.4, DCD, GJC3, TAS2R3, RP11-357G3.1, RP11-119F7.3, RPL7L1P8, RP11-15B24.3, RP11-98H4.1, RP11-476C8.2, BTNL2, PGBD4P3, DUTP7, MED28P8,
CTD-2530H12.5, RP11-159H10.4, AC074367.1, FGF8, MPRIPP1, KCTD10P1, GARIN6, TAS2R13, SLC2A3P4, SUMO4, TAFA2, RP11-768G7.1, SPINK7, RPL12P31, TTLL11, CFAP100, ANGPTL3, AC007790.4, RP11-621K7.1, RP11-50E11.2, AKIRIN1P1, FAM185A, RGS22, RP4-730K3.3, RP11-87O11.1,
RP11-820K3.2, PCDHB19P, PRDX2P3, RP11-521A24.1, POU3F1, RP11-608O8.2, RP5-916O11.3, TP53AIP1, CTD-2381F24.1, RP3-509L4.3, C10orf105, TAS2R31, HGFAC, AC092664.1, RP11-20I6.1, RPL7P7, TNRC18P1, DDX10P1, ZNF678, P2RY12, PCDHA5, RASGEF1C, SMLR1, RP11-467H10.1, RP11-573M3.3,
RP11-131K17.1, FEN1P1, RP11-486G15.1, PCNAP1, IFNK, CLK3P2, PHB1P7, AC019070.1, VDAC1P7, PP2D1, AC002429.4, AC069063.2, AC145141.1, TAS2R50, KCNRG, AC073052.1, TSPYL6, TMPRSS11CP, VENTXP6, RP11-307N16.6, CDCA4P1, RP11-484D2.3, FAM90A1, ADH1A, ZNF786,
EIF4EP3, RP11-477L16.2, PCDHA13, RP11-852E15.1, RP11-401N16.2, HSPA8P4, RP11-52I18.1, TRPM5, RP11-648L3.1, MORF4L1P4, STON1-GTF2A1L, HMGN1P15, AP004289.2, RP5-966M1.7, RP11-263K4.1, RP11-335G20.7, COX7CP1, RP11-175P13.3, PCDHA8, RP11-290L1.4, CYCSP25, RP11-337A23.5, GCK, TAS2R15P, TAS2R18P,
ZNF141, RP11-351I21.7, FCF1P5, PHB1P6, CENPC, MRPL50P4, LY6H, N4BP2, MTCL3, RP11-509P12.1, SNX18P8, RP11-225N10.3, RP11-568G11.4, TRHR, ARHGEF33, PCDHB3, GUSBP9, AC004985.12, LFNG, ZNF214, ANKRD20A2P, RP11-427P5.2, SNTG1, HMGN2P38, RP11-100G15.12

Transcription factor: TIGD3 (tigger transposable element derived 3)
